AP3S2
Homo sapiens, miEAA, miRTarBase mature

microRNAs (50):
hsa-miR-767-5p, hsa-miR-449b-3p, hsa-miR-6774-5p, hsa-miR-5186, hsa-miR-635, hsa-miR-6499-3p, hsa-miR-6828-5p, hsa-miR-32-5p, hsa-miR-4735-3p, hsa-miR-92b-3p, hsa-miR-6862-5p, hsa-miR-4257, hsa-miR-6751-3p, hsa-miR-18b-5p, hsa-miR-548m, hsa-miR-4786-5p, hsa-miR-140-3p, hsa-miR-4253, hsa-miR-2467-3p, hsa-miR-25-3p, hsa-miR-4537, hsa-miR-4293, hsa-miR-19b-3p, hsa-miR-377-5p, hsa-miR-6807-5p,
hsa-miR-128-3p, hsa-miR-92a-3p, hsa-miR-766-3p, hsa-miR-367-3p, hsa-miR-1199-5p, hsa-miR-4716-5p, hsa-miR-500a-3p, hsa-miR-7703, hsa-miR-6086, hsa-miR-3945, hsa-miR-6849-3p, hsa-miR-769-5p, hsa-miR-1247-3p, hsa-miR-216a-3p, hsa-miR-6516-5p, hsa-miR-4302, hsa-miR-455-3p, hsa-miR-20a-5p, hsa-miR-6720-5p, hsa-miR-19a-3p, hsa-miR-6512-3p, hsa-miR-363-3p, hsa-miR-3681-3p, hsa-miR-18a-5p, hsa-miR-508-5p
